# subcallosal cingulate gyrus, right

Organism: Homo sapiens
Source: Harmonizome dataset Allen Brain Atlas Adult Human Brain Tissue Gene Expression Profiles
Set type: tissue
Association: gene-tissue associations by differential expression of gene across tissues
Measurement: gene expression by microarray

High expression (533):
AMDHD2, KLC1, ANGPTL1, ENO1, TSR2, PPM1M, POLE4, NSFL1C, IL17D, BCAN, EMID1, COL20A1, KRT1, LOC148430, PGPEP1L, FARP1, RASA4CP, SPATS1, TEKT2, CBY1, CFAP73, EDARADD, UFC1, SAP18, SAXO4,
CRCP, MYLK3, SLN, ANXA1, TMED1, RAC1, ERMAP, RPS2, MORN5, LCA5L, DNAH5, SEPHS1P4, PAAF1, ZSCAN18, POLR3GL, PGA3, THRA, VWA3A, RSPH10B, RPS2P32, TMEM233, SBF1, TMED6, GPR31, SGSM2,
NPM3, GNB2, CLXN, MTCP1, KCTD15, SPAG8, CFAP52, CHMP2A, PHACTR3, VWCE, LOC148413, CFAP70, DNAH12, EFHC2, DRC3, DNAJB2, DNPEP, LOC645181, SPAG6, FTH1, IL17RC, LRRC23, ODAD2, CFAP43, DYDC2,
SCARA5, FXYD6, CFAP20, LOC644172, UBE2MP1, IGFBP5, NMNAT3, NASP, RSPH1, ADAMTS14, RSPH9, RGR, OCA2, DYNLRB2, EFCAB6, DRC10, CAPS, MTCH1, TMPRSS5, METTL16, GLDC, TSTD1, MLC1, CFAP44, SPMIP8,
CHTF8, PNMA8B, DDX54, SH3GL3, SLA, PLTP, PRMT2, KRT7, LRRC2, PMVK, CFAP58, SEC63, GRIK4, DNAH7, ULK4, CENPB, CPLX3, TINAG, CAPSL, DRC1, GTF3C6, STK16, TBC1D14, GPT2, CTSH,
MRPL24, PID1, ISY1, PDAP1, LOC729859, RIBC1, CFAP210, CCN2, HSD17B6, CYP26A1, POU2AF3, ADD3, TP53, SFRP2, ATP2C2, CPZ, PRKD2, WDR54, MED16, ACOT2, IL34, ARHGAP33, HBD, GNAI2, LOC145783,
SRM, DIAPH3, FGFBP3, B4GALT2, ST6GALNAC6, PROM1, PFKL, TSGA13, HAUS7, TUFM, PPP1R42, IK, FKBP15, RELA, HBG2, ACTG1, LOC649330, RPS26, MIS12, NEK11, DGLUCY, CLU, TTC21A, HSFX1, TMSB4X,
AKAP17A, SRY, ZNF839, GTPBP6, GOLGA2P3Y, ZMYND10, DBNL, NKAIN2, CLBA1, ZNF512B, ADORA2B, RS1, TARS2, KRT17, POTEKP, KNOP1, FLJ40288, SAP30BP, TMED9, PTP4A2, ZNF622, ROBO3, DCAF7, VTI1B, FOLR1,
KRT16P2, NUMBL, DRC9, NUDT2, MIF4GD, TPTE2P3, AZIN2, PSMG3-AS1, CFAP90, CERS4, CIMAP3, MIR9-2HG, PPM1G, ROPN1L, TAF15, UBAP1L, GOLM1, DACT3, CFAP206, E2F7, TSNAXIP1, NAGK, HDAC11, NUDT16L1, GAS1,
LRRC42, PRODH, ADHFE1, DLL3, HEMK1, WDR46, PABIR3, DNAJC7, ERH, TRIM15, PDGFC, TRIM41, ATAT1, UBAP2, C22orf23, SELENBP1, GUCY2F, ADAMTSL3, USE1, CCDC13, FBXO15, CIB1, HBM, COL6A2, SPAG7,
RANGAP1, LPA, RPS4Y1, RPSAP15, BRD7, WNT10B, TRAPPC6A, GOLGA8J, KLHDC8B, PRSS35, MEIOB, PIK3AP1, SPMIP6, ARMH1, RPSAP52, FAHD2B, AGBL1, RRP7BP, ASB3, CNPY3, TTLL10, BRD3, KRT6C, CFAP46, SPINK9,
PPIL6, PROKR2, LMAN2, LPAR4, NKAIN3, LRP1B, FAM95C, SPPL2A, C9orf78, DNAH1, SERTM1, ZNF473CR, SEPTIN8, PAF1, DAW1, LOC644563, NUBPL, TCAP, GLI4, CXADR, SEMA4A, PRR7, PSMC3, FAHD2A, PPP6R1,
CCDC81, WSB1, PSMA5, GOSR2, CD24, FAM107A, CDK10, TMEM42, ADAMTS9, POTEM, NWD1, KCNG1, DDB1, SSRP1, NNAT, STK25, C1QTNF6, CFAP251, ALG1L1P, OLFML2B, SLC17A3, SGTA, PPM1K, PDXP, MAPK3,
CFAP276, FUZ, C11orf16, ANP32BP1, CETN2, SELENOW, SH3GLB2, SCAMP1-AS1, MDFIC, PSMA7, C6orf52, NCAM1-AS1, DPCD, GPS2, STMN4, HYDIN, PLCB2, MYO6, RPSAP9, ZBBX, CHID1, SULF1, PTPRA, LRFN1, HABP2,
IQGAP2, PHPT1, BOLA1, UROD, PSMB5, ACAT1, NUP214, GOLGA8IP, HDGFL2, ITM2C, CCDC86, CMSS1, RETSAT, TPM3, BORCS7, NPHP1, PLAC9, SOX2, DNAJA1, PHF13, P2RX7, RASAL1, AP2S1, MOK, TSPOAP1,
NTSR1, IFT25, JMJD4, LRRIQ1, CORO1A, MPDZ, TUBBP6, KIF19, DNAI4, TUBA1A, VPS18, RAP1GAP, DNPH1, ADM5, RPS10P7, GAR1, AKR7A3, IZUMO4, PEX11A, HBE1, PFN3, PUF60, CEBPA-DT, OR4K1, TUBAP2,
ADGRV1, DZIP1, OVOL2, TCF25, RIPPLY3, RAB34, PPM1F, HBB, GRB2, SOX6, TRAPPC12, VIM, SLC7A3, MEIS3, LOC644135, BFSP1, NAT16, MED24, SMARCA4, KIAA0930, UBXN11, CENPW, ARRDC1, GSDMD, FANK1,
PMS2P2, PEX11G, LYRM9, ZNF395, FBXW9, LYPLA2P1, PITPNM3, NOL4L, SNRPGP15, GAS2L2, NUDC, ACAA1, MYLIP, DNAH2, ST14, CZIB, PTK7, CIMIP5, STMND1, DEAF1, OSR1, DHRS1, OPALIN, YPEL1, UBE2Z,
RUVBL2, ODAD3, HORMAD2, MCUB, AACS, ZFPL1, YWHAH-AS1, ZBTB47, HSBP1, WBP1, RAPGEF1, RPL29, LINC00479, DCTN1, EFHC1, FAM171A2, RGS22, LOC100131482, TCTN1, KLK15, ENSA, LINC00320, HTRA2, FTL, MORN3,
LOC389033, FAM161A, INO80B, NCAN, SPATC1L, KCNMB4, CC2D2A, DUSP13B, R3HCC1, CEP15, ERGIC3, COL9A1, GARIN1A, HSF2BP, AP2M1, CHMP4A, MYO10, PCDH20, CYB5R5, LRP2BP, ADSS2, RPL28, GPAA1, SLC6A20, RPS14,
ALDH1L1, MAGEH1, FILIP1, ALDH7A1, EMC8, EIPR1, PSME3IP1, CDK11B, TMEM59L, GHRLOS, PGAP2, AKR7L, DCTD, CCL4, TMEM203, ACIN1, PRPS1, CFAP96, TMEM207, GSG1, C11orf97, RCBTB2, DNAJC2, RAD23A, HBG1,
EFHB, TIMM8B, RIPOR2, TMEM54, KIAA1671, GJB5, PSMD4, LSM4

Low expression (1022):
SLC16A4, CRIPTO3, CD3G, ASMT, LRRN4CL, NAIF1, UPB1, OR6N1, SKA3, SPATA9, PPP6R3, STK10, SHQ1, ZNF510, ABHD13, ENPP3, ZNF57, THNSL1, SERPINB9, SUZ12, ITGB1BP2, SEC31A, PDE6H, SHLD2, S1PR3,
OR2L2, ADAMTS7P3, LOXHD1, HS6ST2, LRPPRC, GSTA3, ARK2N, OSM, TAS2R41, AJUBA, ZNF619, ZBTB49, IGF2BP1, UBE2H, CEP120, TBC1D8B, VNN2, NSD1, SYT2, RETNLB, TACC3, NXT1, PTX3, ECD, SIX4,
OR2T27, LOC338620, JAK1, GATA3, NIBAN3, PIGN, CNNM2, LINC00997, PHC3, ARL5B, H4C16, CCDC126, KNG1, VSTM5, SHC1, HPSE, PSG11, DDX39B, CHRNE, USP29, OR2C1, PCDHA8, OR10V1, TRIM40, LTB4R,
SGO2, THAP10, KCNH6, SHISA3, FZD6, METTL4, PIK3CA, VMP1, CASQ2, ZBTB1, FCRL6, SIKE1, TRIM64EP, SLC30A6, NDUFA5, LIN7C, MRPL44, SPNS2, ALG2, BAGE, ZFP69, PROM2, HCG4B, LOC729458, FKBP6,
SFTPA1, ENTPD7, ZSCAN5B, LOC340085, UBE3C, PADI4, SNAPC3, TNFRSF10A, UGT2B28, STPG1, RREB1, IL6, TTC39B, ZNF174, ZDHHC1, RNASE13, MGARP, SLC25A51, NUDT19, KRTAP20-1, CAAP1, SLC25A40, ITGA4, SLC35F4, OR6K2,
N4BP3, LINC00029, MPO, GART, LOC100132977, TMPRSS11E, SLC6A6, KRTAP5-2, LOC100130093, ZBTB7B, LIN28A, FHIP1A, NHLH1, CPS1, PI15, COX8C, AP5M1, DEFB130A, VMO1, GPR45, IL23A, VAMP4, KBTBD3, MAGEC1, RPP38,
ZNF484, C3orf38, WDR70, CBX8, PCNX3, ZNF615, ZNF740, S100A3, MIMS2, TSGA10IP, LDHAL6A, SUGT1P1, STAG3L4, GFM1, EDEM3, TSC22D2, KIF11, ACTR8, ACVR1, CYP3A43, TBC1D2B, KCNK15, SLC3A1, GTF2B, LINC02901,
AFAP1-AS1, GIMAP1, ZMYM4, ZNF30, PKD2L2, ZBTB38, RNLS, SPTSSB, LOC100128816, LRRC49, FAM199X, YTHDF3, C16orf46, SACM1L, IRF6, CSNK1A1, CPED1, FBXO42, RBM41, NPSA, PIGW, MIER3, DCAF8L1, PIK3CB, GTPBP10,
TMCO2, ZNF555, TP53TG3, OTUD1, PTPN20, ZNF75A, PLK4, LOC100288798, DKK1, SLC38A2, USP33, SPCS2, OR1J4, LOC389834, PCARE, MAP3K1, INTS6, RIOK2, SPDYC, RRM2, MINDY3, TRMT61B, GPAT3, OR7C2, HPX,
BTNL9, ZCCHC4, ARHGAP27, POM121C, ZNF791, SLAIN2, IRX6, HSPA4L, YTHDF1, EPB41, PARD6G, POLR1HASP, LMNB2, LOC100133299, CCL14, ALKBH1, SLC16A6, LRRC52, HCN4, OPN1SW, UCA1, NR6A1, ATP4B, MNX1, SOX14,
LOC154761, KCNQ4, OR2A12, RP1L1, GPR85, SLC10A2, HOXA4, MKLN1, SIPA1L3, SCP2, OR6N2, SLC25A16, ZNF668, IDE, UTP15, MRPL34, OR6X1, CRTAM, PWAR5, GRWD1, PPIP5K2, SMC2, SCN11A, RBBP5, NUDT12,
PSMB4, GSR, RWDD2B, SLC25A2, RRN3P2, ACP6, URB2, GORASP1, SPMIP9, B3GNT3, FAT2, NOM1, PRR4, DCPH1, BEND6, ZNF165, LOC100287049, DNAJC27, ATG2B, PCDHGA1, SRL, LONRF3, MAK16, EIF5AL1, SMR3A,
HMGCS2, CHRNA5, GTF3C4, CPB1, DNA2, TMEM213, PIK3R3, ZNF566, CTSG, ZBTB2, DCUN1D1, ZP1, NRTN, FAAP24, MTMR4, KLHL11, PPTC7, OR2Y1, HEATR5B, AGBL3, MAJIN, SOST, SLCO4A1, LOC100128174, CATSPER4,
TM6SF2, MDM2, ZXDB, UPF2, RAB12, ABCE1, SLC2A3, GBP6, ATMIN, ZAR1, PARS2, TCF19, RAB3GAP2, ZBTB25, TLX1NB, CALCB, LINC00923, ZNF804A, NIPA2, PTPN7, ZNF525, ZNF443, C20orf173, ZNF556, TRPM7,
BHMT, POLR1B, ELK3, ZNF669, FBXW10B, LYZL1, STC2, CFC1, GATAD2A, LOC401480, VWA8, NR2E3, TNF, SERPINA6, LMBR1, IL26, AURKA, HTR6, LAG3, VAX2, FAM194C, HSD17B13, ACP1, KRTAP10-12, ASB13,
DEPP1, LMOD1, OR1F2P, C18ORF21, CATSPER3, HSPB6, FHDC1, ONECUT2, RNF144B, SMNDC1, FYTTD1, ARIH1, ELOVL4, KRT38, POLR2A, ELOVL7, C22orf42, MAP2K3, WDR89, ARHGEF39, USP15, INA, HSPC081, ARNT, TAF5L,
PDE6G, UNG, OVCH1, CD300LB, PHETA2, USP45, MKI67, RLN2, GEN1, HRC, SOX7, NCAPH, INTS8, MKNK2, BTBD18, POLE2, CRYBA2, LOC341378, SLC2A3P1, NDUFAF4, NFKBID, RAB39B, FAM157A, GPR180, WDR55,
DOK3, NUSAP1, PAGE1, KRT78, IFNE, ZBTB3, KLHL28, LITATS1, GPR4, SLC16A6P1, MCRIP2, SLC36A2, RNF170, PLEKHA8, NAA80, TFDP2, TMEM184C, ABCA6, TBC1D30, RTL4, OR11H4, OR4F21, ATAD1, TMEM61, VASP,
TAS2R9, MTREX, UBASH3B, UCK2, LOC401131, UBOX5, CLIP4, TAL1, ZNF676, OTX2, LOC284600, FAM110A, HAPSTR1, LINC00472, HDAC2, NBR2, OR4X1, CEBPE, CCL15, CRNKL1, PLCD4, C9orf153, ZNF578, RNASE2CP, PDHA1,
ETNK1, PRODH2, TINAGL1, RCAN1, CYP24A1, SCN5A, ZNF383, LOC401127, TAS2R46, SENP8, GNLY, AJM1, ACTG2, ARHGAP39, VEPH1, SERAC1, ZNF613, CD99L2, SENP5, LINC00334, LINC00310, HERPUD1, RIPK3, OR6C65, RFESD,
SEPHS2, CD200R1, MCU, PHYH, C10orf62, TMEM87B, ZDHHC13, RBM20, TMPRSS12, LINC00515, SIGLEC7, SLC22A11, TMEM69, BORCS8, CCNJ, RRP1B, CEP170P1, LOC646938, ZKSCAN8, GK5, ACTBL2, TOR4A, SLC25A3, SLMAP, RERE,
SRSF1, ZMYM6, LPIN2, OR2T5, GOLPH3, TAS2R43, DEFB129, LOC284912, GAL3ST3, SPMAP2, KRTAP5-9, MID2, FMO1, CYP3A4, SPRY3, ZNF182, FLJ37201, VSIG10, NFYC, TFCP2L1, BIRC6, TBX1, CYB5R4, FEM1C, SLC24A5,
TNRC6A, KCNV2, HOXA2, SNHG14, KCNJ14, RFX5, MYF6, TMPRSS7, TBK1, TMPPE, TMPRSS15, SPOCD1, ATOSA, NEXN, PRMT9, KDM6B, CRKL, FOXN1, LARP4, MTFP1, LOC442517, PDHX, AP1G1, MB, FBXO28,
PPP1R10, PCDHB13, CEP85L, SLC30A5, TXNDC15, AZI2, LOC100131471, ITIH3, ADAMDEC1, SERINC4, TRMT10A, LINC00654, EPN3, SLC25A32, PROP1, SCYL2, POLR3E, DCT, DYRK4, UBA3, CNN2, NYX, EIF4G2, CYP4B1, MTRF1L,
OMD, BAG5, KRT8P41, MTERF3, PANK1, LCOR, PLIN1, CXCR2P1, CD70, TMEM63C, DHX29, IL36A, NANOGP1, LETM2, ZNF623, CD59, GDF6, FLJ23867, ZNF253, DDX10P2, CHIC1, FASTKD5, UBAP1, CKAP4, MAP3K6,
SERPINE1, LINC00261, OR2L3, EIF2AK3, CTDP1, KCNK9, ZNF442, ZNF254, ZNF665, CHRNG, DCANP1, FBXL4, TNFAIP3, GADD45G, ATP11B, STARD4, TUT7, PIAS2, TBC1D19, ACKR1, RACGAP1, STN1, HIPK3, GPRC5D, ZNF208,
OR8B3, TEX38, CDK12, HAND2, CD209, SLC36A4, GDAP2, ZNF33A, ST8SIA6, SELE, PTPRM, EIF4E3, NDUFAF7, CNOT4, RNF113A, ZNF408, PATE3, SRD5A2, FRAT2, METTL15, FSD2, HELQ, CCR7, LOC440173, RALGAPA1,
TSACC, ZNF175, MAPK6, SPOCK2, THSD7A, LMO7DN, UBE4B, SLC19A1, HLA-DQB2, FKTN, NEFH, RGPD1, RILP, SLC71A1, RANBP6, MEF2D, UCHL5, TASOR2, RERGL, TBC1D4, ZNF528, SIRPD, NKAPL, LGALS14, ERAP1,
ZNF681, ZNF595, SGCZ, ZNF224, ZNF490, GPBP1L1, USP8, MSL2, GORASP2, HBS1L, PAIP1, TMEM35A, ZNF283, KRT18P55, EIF2A, BCL2L13, SFXN1, MTRF1, LOC646670, ANK1, PRELID3A, CYP11B1, CBR4, NMD3, CLEC1A,
HRCT1, PRO2012, DMXL1, GATA1, GPX5, ZNF470, KCNH2, TP53RK, GRB7, PAPOLG, ZNF225, ALDH18A1, ENPP7, GGPS1, CIROZ, C9orf72, CHEK1, SETX, MAT2B, ZNF404, PIK3C2A, PCGF6, ZNF317, FMC1, ISM1,
STAM, DHX15, COQ10B, PLEKHA8P1, NAA50, ZSCAN23, SLC10A5, MASTL, GATA4, TM9SF3, DPEP1, SEC62, BLTP3A, ABCC1, ZNF138, RFX7, HDAC3, LOC728613, ZSCAN20, RTCA, ALPI, RUNX3, ZNF99, MYL4, TRIM55,
NCBP1, ARHGAP29, TMEM187, CYP27C1, MICAL2, PRM3, PNPO, NAALADL2, ZC3H12A, RB1, NR1I3, CROCCP3, LRRC30, TRIM61, SLC14A2, TMEM11, KPNA5, TMEM267, PAPPA2, C1QBP, OBP2B, CEP170, CCNC, LRCH1, ZNF625,
ATG16L1, SH2D4A, UTP11, LAPTM4A, CDK8, C11orf52, FDX1, UBE2O, XPR1, SPINK6, XBP1, DNAJC21, IREB2, SYNRG, KRTAP12-3, MEX3C, SCML2, PIK3R6, BRAF, DPT, FAM216A, NBPF22P, FAM120B, KRTAP4-11, CHIA,
TBC1D9, EPDR1, GRPEL2, SSU72L6, ZNF707, SMARCAD1, UGT2B15, TLX3, GYG1, DSTYK, SOD2, NUFIP2, PLS1, KRTAP5-8, THEM4, ORMDL3, VWDE, ZBTB33, AGPS, GPATCH2L, C7, OR4A15, SV2C, ZBTB39, CS,
KLHL30, SRFBP1, ARID3B, IL12RB1, NCK1, FLYWCH2, BPNT2, SAMD3, MTLN, HEY1, XPOT, CLDN19, LARGE2, ZNF714, CAVIN4, TOP1, SAAL1, FAM90A12, XRCC5, ABHD3, PANK3, FKBP2, ARFGEF1, ZNF493, ATP6V0A2,
CDKN2A, CCDC187, CEP104, PSMG2, CERK, PCMTD1, CPSF3, ABHD18, TBX2, LOC100130100, MAPK8, ZNRF2P1, HYCC2, CHRNA9, ACOX1, ADGRG2, RORA, SKP2, GALNT13, SYCE1L, CPA3, SAMHD1, EPM2A, LINC00475, ACTRT3,
LYST, SESN2, ABCA10, TMEM33, FANCI, TPTE2P1, PRY2, CLPTM1L, PARD6B, CSDC2, ODAM, MXRA5, SPRR2C, ZNF600, ZNF160, TEAD4, S100A9, C2orf42, KIAA1586, RIC1, TMF1, REM2, ZNF808, FANCM, CCM2L,
ADAMTS5, MASP2, PPT1, LOC339059, CDC37L1, HRH4, GNRHR, BMS1P1, SLC6A4, PPM1E, WAPL, MARCHF7, ISCA1, TLR10, ZNF468, PRSS38, SFTPB, PMS2P5, CD2AP, DMXL2, NBPF7P, HMGB4, ZNF441, CHD9, GLYAT,
DIPK2B, ARSG, AQP7P1, ZNF680, NAPG, PRSS22, CEACAM4, ZNF527, SYN3, ZNF813, EGF, SOX30, ZIC2, CLVS1, NT5C2, ZNF223, CDPF1, PKLR, GABPB1, CDK3, IRF2, ACTL7A, GJA10, GOLGA8O, SCTR,
IL38, FLJ45248, TMPRSS9, STAT1, TMEM41A, EPHA7, QSER1, ATG4A, HAP1, OR2T12, RUNX1-IT1, GOLPH3L, DNAJB13, MTHFD2, OR51S1, IGLON5, VPS33A, TULP2, CASP3, PCNX4, SPINT1, CGB2, ABCB10, RNF187, XIRP1,
LOC284412, ALKAL1, XPO4, CENPM, JAK3, EQTN, COX4I2, NAA15, FGFBP1, RPS6KA6, SLC35A4, APLP2, MMGT1, FOXL1, INS, ANAPC1, LEPROTL1, SKOR1, UPP1, ZNF445, LAMC2, RPE
